# disease of cellular proliferation

Organism: Saccharomyces cerevisiae S288C
Source: Alliance of Genome Resources disease annotations
Further genes annotated only to more specific terms: 685
Evidence codes: IEA electronic annotation; IMP mutant phenotype; ISS sequence or structural similarity

A disease that is characterized by abnormally rapid cell division.

Associated genes (101):
- SPE1 (ornithine decarboxylase SPE1): implicated via orthology, IEA based on AZIN1 (Hsa)
- TOR2 (phosphatidylinositol kinase-related protein kinase TOR2): implicated via orthology, IEA based on Mtor (Rno)
- MSH2 (mismatch repair ATPase MSH2): marker via orthology, IEA based on MSH2 (Hsa)
- LDB19 (Ldb19p): marker via orthology, IEA based on Txnip (Rno)
- RIM11 (serine/threonine protein kinase RIM11): implicated via orthology, IEA based on Gsk3b (Rno)
- CAC2 (Cac2p): marker via orthology, IEA based on CHAF1B (Hsa)
- RHO1 (Rho family GTPase RHO1): marker via orthology, IEA based on RHOA (Hsa), RHOC (Hsa); IEA based on RHOA (Hsa)
- UBC9 (E2 SUMO-conjugating protein UBC9): implicated via orthology, IEA based on UBE2I (Hsa)
- MUP1 (Mup1p): marker via orthology, IEA based on SLC7A5 (Hsa), Slc7a5 (Rno)
- GLT1 (glutamate synthase (NADH)): implicated via orthology, IEA based on DPYD (Hsa)
- CLB6 (B-type cyclin CLB6): marker via orthology, IEA based on Ccnb1 (Rno)
- CHK1 (serine/threonine protein kinase CHK1): marker via orthology, IEA based on CHEK1 (Hsa)
- CYC8 (transcription regulator CYC8): marker via orthology, IEA based on KDM6A (Hsa)
- RAD52 (recombinase RAD52): implicated via orthology, IEA based on RAD52 (Hsa)
- PBS2 (mitogen-activated protein kinase kinase PBS2): marker via orthology, IEA based on Map2k1 (Rno)
- MLH1 (mismatch repair ATPase MLH1): implicated via orthology, IEA based on MLH1 (Hsa)
- CLB1 (B-type cyclin CLB1): marker via orthology, IEA based on Ccnb1 (Rno)
- PEP4 (proteinase A): marker via orthology, IEA based on CTSD (Hsa)
- BUD2 (GTPase-activating protein BUD2): marker via orthology, IEA based on DAB2IP (Hsa)
- RAD54 (DNA-dependent ATPase RAD54): implicated via orthology, IEA based on RAD54L (Hsa)
- MUP3 (Mup3p): marker via orthology, IEA based on Slc7a5 (Rno)
- HMX1 (Hmx1p): implicated via orthology, IEA based on Hmox1 (Rno)
- HAT1 (histone acetyltransferase catalytic subunit HAT1): marker via orthology, IEA based on Hat1 (Rno)
- ROG3 (Rog3p): marker via orthology, IEA based on Txnip (Rno)
- CDC21 (thymidylate synthase): implicated via orthology, IEA based on TYMS (Hsa); IEA based on Tyms (Rno)
- KSS1 (mitogen-activated serine/threonine-protein kinase KSS1): implicated via orthology, IEA based on Mapk1 (Rno), Mapk3 (Rno)
- CLB5 (B-type cyclin CLB5): marker via orthology, IEA based on Ccnb1 (Rno)
- CKA2 (casein kinase 2 catalytic subunit CKA2): marker via orthology, IEA based on Csnk2a1 (Rno)
- DBP1 (putative DEAD-box ATP-dependent RNA helicase DBP1): implicated via orthology, IEA based on DDX3X (Hsa)
- RAD51 (recombinase RAD51): marker via orthology, IEA based on Rad51 (Rno)
- RNR1 (ribonucleotide-diphosphate reductase subunit RNR1): marker via orthology, IEA based on Rrm1 (Rno)
- YML131W (uncharacterized protein): marker via orthology, IEA based on Ptgr1 (Rno)
- HMF1 (putative isoleucine biosynthesis protein HMF1): marker via orthology, IEA based on Rida (Rno)
- BDF2 (Bdf2p): implicated via orthology, IEA based on BRD4 (Hsa)
- PHO8 (alkaline phosphatase PHO8): marker via orthology, IEA based on ALPL (Hsa)
- YLR179C (uncharacterized protein): marker via orthology, IEA based on PEBP1 (Hsa)
- CMD1 (calmodulin): implicated via orthology, IEA based on CALML3 (Hsa)
- STE6 (ATP-binding cassette a-factor transporter STE6): implicated via orthology, IEA based on Abcb11 (Rno) | marker via orthology, IEA based on ABCB1 (Hsa); IEA based on Abcb1b (Rno)
- URA2 (bifunctional carbamoylphosphate synthetase/aspartate transcarbamylase): marker via orthology, IEA based on Cad (Rno)
- MIH1 (putative tyrosine protein phosphatase MIH1): implicated via orthology, IEA based on CDC25A (Hsa)
- OPI3 (bifunctional phosphatidyl-N-methylethanolamine N-methyltransferase/phosphatidyl-N-dimethylethanolamine N-methyltransferase): marker via orthology, IEA based on Pemt (Rno)
- CCL1 (TFIIH complex kinase subunit CCL1): marker via orthology, IEA based on Ccnh (Rno)
- BDF1 (chromatin-binding protein BDF1): implicated via orthology, IEA based on BRD4 (Hsa)
- GNA1 (glucosamine 6-phosphate N-acetyltransferase): implicated via orthology, IEA based on Gnpnat1 (Rno)
- MEC1 (protein kinase MEC1): implicated via orthology, IEA based on ATR (Hsa)
- NPL3 (mRNA-binding protein NPL3): marker via orthology, IEA based on SRSF5 (Hsa), SRSF6 (Hsa)
- CLB2 (B-type cyclin CLB2): marker via orthology, IEA based on Ccnb1 (Rno)
- CPA2 (carbamoyl-phosphate synthase (glutamine-hydrolyzing) CPA2): marker via orthology, IEA based on Cps1 (Rno)
- PPH21 (phosphoprotein phosphatase 2A catalytic subunit PPH21): marker via orthology, IEA based on Ppp2ca (Rno)
- PPH22 (phosphoprotein phosphatase 2A catalytic subunit PPH22): marker via orthology, IEA based on Ppp2ca (Rno)
- ALY2 (Aly2p): marker via orthology, IEA based on Txnip (Rno)
- RIM8 (Rim8p): marker via orthology, IEA based on Txnip (Rno)
- CDC5 (polo kinase CDC5): marker via orthology, IEA based on Plk2 (Rno)
- CKA1 (casein kinase 2 catalytic subunit CKA1): marker via orthology, IEA based on Csnk2a1 (Rno)
- YNK1 (nucleoside diphosphate kinase): marker via orthology, IEA based on NME1 (Hsa), NME2 (Hsa) | implicated via orthology, IEA based on Nme2 (Rno)
- HYM1 (Hym1p): implicated via orthology, IEA based on CAB39 (Hsa)
- SSA1 (Hsp70 family ATPase SSA1): implicated via orthology, IEA based on Hspa8 (Rno)
- SAS3 (histone acetyltransferase): marker via orthology, IEA based on Kat6a (Rno)
- TEL1 (DNA-binding protein kinase TEL1): implicated via orthology, IEA based on Atm (Rno)
- MRK1 (putative serine/threonine protein kinase MRK1): implicated via orthology, IEA based on Gsk3b (Rno)
- ENO1 (phosphopyruvate hydratase ENO1): marker via orthology, IEA based on Eno2 (Rno)
- ESS1 (peptidylprolyl isomerase ESS1): marker via orthology, IEA based on Pin1 (Rno)
- CDH1 (Cdh1p): implicated, IMP PMID:30396569; ISS based on FZR1 (Hsa) PMID:30396569
- CAK1 (cyclin-dependent protein kinase-activating kinase CAK1): marker via orthology, IEA based on CDK4 (Hsa), Cdk4 (Rno)
- RAD10 (DNA repair protein RAD10): marker via orthology, IEA based on ERCC1 (Hsa)
- MSH6 (mismatch repair ATPase MSH6): implicated via orthology, IEA based on MSH6 (Hsa)
- SET2 (histone methyltransferase SET2): marker via orthology, IEA based on Setd2 (Rno)
- RRI1 (COP9 signalosome catalytic subunit RRI1): marker via orthology, IEA based on Cops5 (Rno)
- BCK1 (mitogen-activated protein kinase kinase kinase BCK1): implicated via orthology, IEA based on MAP3K8 (Hsa)
- POL30 (proliferating cell nuclear antigen): marker via orthology, IEA based on PCNA (Hsa); IEA based on PCNA (Hsa), Pcna (Rno)
- FUS3 (mitogen-activated serine/threonine-protein kinase FUS3): implicated via orthology, IEA based on Mapk1 (Rno), Mapk3 (Rno)
- MYO1 (myosin 1): implicated via orthology, IEA based on MYH8 (Hsa)
- TFS1 (Tfs1p): marker via orthology, IEA based on PEBP1 (Hsa)
- ROD1 (Rod1p): marker via orthology, IEA based on Txnip (Rno)
- DFR1 (dihydrofolate reductase): marker via orthology, IEA based on Dhfr (Rno)
- PLC1 (phosphatidylinositol phospholipase C): marker via orthology, IEA based on Plcl1 (Rno)
- GUA1 (GMP synthase (glutamine-hydrolyzing)): implicated via orthology, IEA based on GMPS (Hsa)
- URA1 (dihydroorotate dehydrogenase): marker via orthology, IEA based on Dhodh (Rno)
- CLB4 (B-type cyclin CLB4): marker via orthology, IEA based on Ccnb1 (Rno)
- CDC8 (bifunctional thymidylate/uridylate kinase): marker via orthology, IEA based on Dtymk (Rno)
- HOG1 (mitogen-activated protein kinase HOG1): marker via orthology, IEA based on MAPK9 (Hsa)
- RAD3 (TFIIH/NER complex ATP-dependent 5'-3' DNA helicase subunit RAD3): marker via orthology, IEA based on ERCC2 (Hsa)
- ALY1 (Aly1p): marker via orthology, IEA based on Txnip (Rno)
- DED1 (DEAD-box ATP-dependent RNA helicase DED1): implicated via orthology, IEA based on DDX3X (Hsa)
- RNR3 (ribonucleotide-diphosphate reductase subunit RNR3): marker via orthology, IEA based on Rrm1 (Rno)
- HNT2 (bis(5'-adenosyl)-triphosphatase): marker via orthology, IEA based on FHIT (Hsa)
- CSR2 (Csr2p): marker via orthology, IEA based on Txnip (Rno)
- STE7 (mitogen-activated protein kinase kinase STE7): marker via orthology, IEA based on Map2k1 (Rno)
- SRV2 (adenylate cyclase-binding protein): marker via orthology, IEA based on CAP1 (Hsa)
- CLB3 (B-type cyclin CLB3): marker via orthology, IEA based on Ccnb1 (Rno)
- ECM21 (Ecm21p): marker via orthology, IEA based on Txnip (Rno)
- SSA3 (Hsp70 family ATPase SSA3): implicated via orthology, IEA based on Hspa8 (Rno)
- SCH9 (serine/threonine protein kinase SCH9): implicated via orthology, IEA based on AKT2 (Hsa)
- ADE13 (adenylosuccinase ADE13): marker via orthology, IEA based on Adsl (Rno)
- SSA4 (Hsp70 family chaperone SSA4): implicated via orthology, IEA based on Hspa8 (Rno)
- MSL1 (U2 snRNP complex subunit MSL1): marker via orthology, IEA based on SNRPB2 (Hsa)
- MMF1 (isoleucine biosynthesis protein MMF1): marker via orthology, IEA based on Rida (Rno)
- PHB1 (prohibitin subunit PHB1): marker via orthology, IEA based on Phb1 (Rno)
- PDH1 (putative 2-methylcitrate dehydratase): marker via orthology, IEA based on ACOD1 (Hsa)
- TOR1 (phosphatidylinositol kinase-related protein kinase TOR1): implicated via orthology, IEA based on Mtor (Rno)
- SSA2 (Hsp70 family chaperone SSA2): implicated via orthology, IEA based on Hspa8 (Rno)

Identifier: DOID:14566
Synonyms: cell process disease; malignancies; malignancy; neoplasia; neoplasias; neoplasm
Parent terms: is a disease
Child terms with annotated genes: pre-malignant neoplasm (48); benign neoplasm (181); X-linked immunodeficiency with magnesium defect, Epstein-Barr virus infection, and neoplasia (2); cancer (751); Multiple Primary Neoplasms (4); Tumor Predisposition Syndrome (6); Neoplasms by Histologic Type (520); Neoplasms by Site (638); Hereditary Neoplastic Syndromes (58); Neoplastic Pregnancy Complications (4); Paraneoplastic Syndromes (2); Cysts (14)
